Disease: Hemorrhagic Fevers, Viral
Species: Homo sapiens
Database: DisGeNET, all sources
UMLS: C0019104
Class: Disease or Syndrome

Score below 0.1, mostly text-mined (57):
- CRK (CRK proto-oncogene, adaptor protein)
- MAPK14 (mitogen-activated protein kinase 14)
- MAPK1 (mitogen-activated protein kinase 1)
- TFRC (transferrin receptor)
- AIMP2 (aminoacyl tRNA synthetase complex interacting multifunctional protein 2)
- GRAP2 (GRB2 related adaptor protein 2)
- AHSA1 (activator of HSP90 ATPase activity 1)
- RNF19A (ring finger protein 19A, RBR E3 ubiquitin protein ligase)
- POLDIP2 (DNA polymerase delta interacting protein 2)
- ARSF (arylsulfatase F)
- CDKN2C (cyclin dependent kinase inhibitor 2C)
- CFL1 (cofilin 1)
- DAG1 (dystroglycan 1)
- DDX3X (DEAD-box helicase 3 X-linked)
- EIF4E (eukaryotic translation initiation factor 4E)
- ESR1 (estrogen receptor 1)
- HMGB1 (high mobility group box 1)
- HSPA5 (heat shock protein family A (Hsp70) member 5)
- IFNA1 (interferon alpha 1)
- IFNA13 (interferon alpha 13)
- IFNG (interferon gamma)
- IL1B (interleukin 1 beta)
- IL6 (interleukin 6)
- CXCL8 (C-X-C motif chemokine ligand 8)
- IL10 (interleukin 10)
- LAMP1 (lysosome associated membrane protein 1)
- LSAMP (limbic system associated membrane protein)
- MYD88 (MYD88 innate immune signal transduction adaptor)
- POLA1 (DNA polymerase alpha 1, catalytic subunit)
- PSMD4 (proteasome 26S subunit ubiquitin receptor, non-ATPase 4)
- PLAAT4 (phospholipase A and acyltransferase 4)
- CCL3 (C-C motif chemokine ligand 3)
- SRSF1 (serine and arginine rich splicing factor 1)
- SI (sucrase-isomaltase)
- TLR3 (toll like receptor 3)
- TNF (tumor necrosis factor)
- UBE2I (ubiquitin conjugating enzyme E2 I)
- MAFK (MAF bZIP transcription factor K)
- MGAM (maltase-glucoamylase)
- EEF1E1 (eukaryotic translation elongation factor 1 epsilon 1)
- ZNF197 (zinc finger protein 197)
- MMRN1 (multimerin 1)
- TRIM2 (tripartite motif containing 2)
- RIGI (RNA sensor RIG-I)
- LAMP3 (lysosome associated membrane protein 3)
- ERVW-1 (endogenous retrovirus group W member 1, envelope)
- TLR8 (toll like receptor 8)
- ATRAID (all-trans retinoic acid induced differentiation factor)
- TMBIM4 (transmembrane BAX inhibitor motif containing 4)
- LAMTOR1 (late endosomal/lysosomal adaptor, MAPK and MTOR activator 1)
- ERVK-6 (endogenous retrovirus group K member 6, envelope)
- IFIH1 (interferon induced with helicase C domain 1)
- ROBO3 (roundabout guidance receptor 3)
- TRIM6 (tripartite motif containing 6)
- TPPP2 (tubulin polymerization promoting protein family member 2)
- ERVK-20 (endogenous retrovirus group K member 20)
- H3P12 (H3 histone pseudogene 12)
